Organism: Homo sapiens
Source: KEA3, ARCHS4.coexp library
Content: genes co-expressed with the kinase across public RNA-seq samples

Co-expressed genes (300):
ABI2, ACACA, ACSL3, ADAM9, ADGRA3, ADGRB3, ADGRL2, ADGRL3, AFDN, AFF4, AGAP1, AKAP6, AKT3, ALDH7A1, AMOTL1, AMOTL2, ANK2, ANKRD50, ANLN, AP2B1, APBB2, APP, ARFGEF3, ARHGAP21, ARHGAP29,
ARHGAP32, ARHGAP35, ARHGAP5, ARHGEF12, ARHGEF9, ARNT2, ARPP19, ASAP2, ASPH, ATP9A, ATRNL1, BACE1, BMPR1A, BMPR2, BPNT2, BTBD3, CAMSAP2, CANX, CAPRIN1, CBX5, CDC14B, CDC42BPA, CDC42BPB, CDH2, CDKL5,
CELSR2, CHST3, CIT, CKAP5, CLASP2, CLCN3, CLIC4, CLTC, CMTM4, CNP, CNTN1, COBL, COL4A5, CTNNA1, CTNNB1, CTNND1, CTNND2, CTTN, DAB2IP, DAG1, DCLK1, DDR1, DENND5B, DIP2C, DLG1,
DLG2, DLG5, DNAJC10, DNAJC6, DNM3, DOCK1, DOCK7, DOCK9, DPY19L1, DSG2, DST, DYNC1H1, DYNC1LI2, DZIP1, DZIP3, ECPAS, ECT2, EFNB2, EIF4G3, ENAH, EPB41L5, EPHB4, ERC1, ERMN, ESRP1,
EXOC6B, FAT1, FAT3, FERMT2, FGF1, FLNB, FMNL2, FNBP1L, FOCAD, FUT9, FZD3, FZD6, GJC1, GNG12, GOLM1, GPR37, GTF2I, GTF2IP4, HACD3, HDLBP, HECTD1, HERC2, HIPK2, HSPA4L, HUWE1,
IGF2BP3, IGSF3, IL17RD, INTU, IPO5, IPO7, IRS1, ITGAV, ITGB1, JAM3, KALRN, KCNA2, KCTD3, KDM1A, KDM5B, KIAA1217, KIAA1549L, KIAA1671, KIF1B, KIF21A, KIF5B, KTN1, LAMA5, LAMB1, LAMC1,
LGR4, LIFR, LIMCH1, LLGL1, LMTK2, LONRF2, LPP, LRP11, LRP1B, LRP4, LRP6, MACF1, MAGI1, MAP2, MAP3K9, MAP4, MAP4K4, MAP7, MAPK10, MEGF10, MIB1, MICAL3, MOBP, MORF4L2, MPDZ,
MPRIP, MRTFB, MTCL1, MTCL2, MTURN, MYEF2, MYH10, MYO1B, MYO5A, MYO6, MYOF, NALCN, NAV2, NCKAP1, NEO1, NF1, NFASC, NRCAM, NUCKS1, PALS1, PANK3, PARD3, PAWR, PCDH1, PCDH9,
PFN2, PHLDB1, PHLDB2, PIK3C2A, PKP4, PLCB1, PLEKHA5, PLEKHH1, PLP1, PLXNB1, PNMA2, POGZ, PPFIBP1, PPP1R9A, PREPL, PREX2, PRKCI, PRKDC, PSD3, PTPN11, PTPN13, PTPN14, PTPRD, PTPRF, PTPRG,
PTPRK, PTPRS, QKI, QSER1, RABGAP1, RAI14, RAPGEF4, RAPGEF5, RBFOX2, RCN1, RGPD6, ROBO1, ROCK2, RPRD1A, SASH1, SBF2, SCARB2, SCD, SCRN1, SECISBP2L, SEPTIN10, SEPTIN2, SEPTIN4, SEPTIN8, SHC3,
SHROOM3, SHTN1, SMAD2, SMARCA1, SORT1, SPAG9, SPIN1, SPIRE1, SPRED1, SPTAN1, SPTBN1, SPTBN2, STOX2, SYT11, TANC1, TANC2, TAOK1, TEAD1, TEAD2, TENM3, TJP1, TJP2, TMOD2, TNKS, TNPO1,
TP53BP1, TRIM2, TRIO, TTLL7, TUB, UNC13A, UNC13B, UNC80, USP22, USP54, VAPB, VCL, WASF3, WASL, WDFY3, WWC1, WWC2, XPO1, YEATS2, YES1, YWHAE, ZFYVE9, ZNF483, ZNF532, ZNF664

Kinase: PTK2 (protein tyrosine kinase 2)
